# MP:0005104 abnormal tarsal bone morphology

Organism: Mus musculus
Source: Enrichr library MGI Mammalian Phenotype 2017
Set type: genes associated with a phenotype

Genes (16):
- Cyp51 (cytochrome P450, family 51)
- Fgfr1 (fibroblast growth factor receptor 1)
- Foxc1 (forkhead box C1)
- Gdf6 (growth differentiation factor 6)
- Hoxa13 (homeobox A13)
- Hoxd13 (homeobox D13)
- Hs6st1 (heparan sulfate 6-O-sulfotransferase 1)
- Ift88 (intraflagellar transport 88)
- Pitx1 (paired-like homeodomain transcription factor 1)
- Rab23 (RAB23, member RAS oncogene family)
- Scube3 (signal peptide, CUB domain, EGF-like 3)
- Shh (sonic hedgehog signaling molecule)
- Smad3 (SMAD family member 3)
- Sox8 (SRY (sex determining region Y)-box 8)
- Zbtb16 (zinc finger and BTB domain containing 16)
- Zeb1 (zinc finger E-box binding homeobox 1)
